# renal hypertension

Organism: Rattus norvegicus
Source: Alliance of Genome Resources disease annotations
Evidence codes: IDA direct assay; IEA electronic annotation; IEP expression pattern; IMP mutant phenotype

Persistent high BLOOD PRESSURE due to KIDNEY DISEASES, such as those involving the renal parenchyma, the renal vasculature, or tumors that secrete RENIN.

Associated genes (29):
- Cyp2c79 (cytochrome P450, family 2, subfamily c, polypeptide 79): implicated via orthology, IEA based on CYP2C8 (Hsa)
- Cat (catalase): implicated, IMP PMID:22733796
- Hspa8 (heat shock protein family A (Hsp70) member 8): implicated via orthology, IEA based on HSPA8 (Hsa)
- Hmox1 (heme oxygenase 1): implicated, IDA PMID:16316349
- Cyp2c66 (cytochrome P450, family 2, subfamily c, polypeptide 66): implicated via orthology, IEA based on CYP2C8 (Hsa)
- Cyp2c12 (cytochrome P450, family 2, subfamily c, polypeptide 12): implicated via orthology, IEA based on CYP2C8 (Hsa)
- Cdkn1a (cyclin-dependent kinase inhibitor 1A): marker, IEP PMID:17439406
- Mmp2 (matrix metallopeptidase 2): implicated, IDA PMID:12923405
- Nppa (natriuretic peptide A): implicated via orthology, IEA based on NPPA (Hsa) | marker, IEP PMID:20139323
- Cyp2c13 (cytochrome P450, family 2, subfamily c, polypeptide 13): implicated via orthology, IEA based on CYP2C8 (Hsa)
- Nos2 (nitric oxide synthase 2): implicated, IMP PMID:20360752
- Crp (C-reactive protein): marker, IEP PMID:22188107
- Tnf (tumor necrosis factor): marker, IEP PMID:22188107
- Cyp2j3 (cytochrome P450, family 2, subfamily j, polypeptide 3): implicated via orthology, IEA based on CYP2J2 (Hsa)
- Nos3 (nitric oxide synthase 3): implicated, IDA PMID:20938214
- Nppb (natriuretic peptide B): marker via orthology, IEA based on NPPB (Hsa) | marker, IEP PMID:22188107; IEP PMID:20139323
- Mmp7 (matrix metallopeptidase 7): marker, IEP PMID:12923405
- Cyp2c6 (cytochrome P450, family 2, subfamily C, polypeptide 6): implicated via orthology, IEA based on CYP2C8 (Hsa)
- Timp4 (TIMP metallopeptidase inhibitor 4): marker, IEP PMID:12923405
- Cyp2j16 (cytochrome P450, family 2, subfamily j, polypeptide 16): implicated via orthology, IEA based on CYP2J2 (Hsa)
- Il6 (interleukin 6): marker, IEP PMID:22188107
- Cyp2c7 (cytochrome P450, family 2, subfamily c, polypeptide 7): implicated via orthology, IEA based on CYP2C8 (Hsa)
- Mir214 (microRNA 214): implicated, IMP PMID:30049682
- Mmp9 (matrix metallopeptidase 9): implicated, IDA PMID:12923405
- Agtr1a (angiotensin II receptor, type 1a): marker, IEP PMID:7591011
- Cyp2j4 (cytochrome P450, family 2, subfamily j, polypeptide 4): implicated via orthology, IEA based on CYP2J2 (Hsa) | marker, IEP PMID:10779386
- Hspa8-ps23 (heat shock protein family A (Hsp70) member 8, pseudogene 23): implicated via orthology, IEA based on HSPA8 (Hsa)
- mt-Nd1 (NADH dehydrogenase 1, mitochondrial): implicated via orthology, IEA based on MT-ND1 (Hsa)
- Hsc70-ps1 (heat shock cognate protein 70, pseudogene 1): implicated via orthology, IEA based on HSPA8 (Hsa)

Further genes annotated to more specific terms (42):
Ace, Ccnd2, Lcn2, Nherf1, Gja5, Nos1, Agtr2, Lama2, Cxcl10, Mthfr, Ren, Adm, Adrb1, Cma1, Havcr1l2, Ptger3, Slc9a3, Agtr1b, Mpo, Rela, Srsf1, Fn1, Gja1, Pdgfa, Avpr1a,
Ptgds, Havcr1l1, Prl, Slc9a1, Cxcr3, Camk2d, Map3k7, Timd2, Eif4g2, Spp1, Havcr1, Ptgs1, Ace2, Dyrk1a, Hdac8, Prkg2, G6pd

Identifier: DOID:1073
Parent terms: is a secondary hypertension; is a kidney disease
Child terms with annotated genes: malignant hypertensive renal disease (3); benign hypertensive renal disease (1); nephrosclerosis (6); renovascular hypertension (37)
